Organism: Homo sapiens
Source: miEAA, miRTarBase mature

microRNAs (4):
hsa-miR-31-5p, hsa-miR-3658, hsa-miR-7856-5p, hsa-miR-98-5p

microRNA set: FZD3
